negative regulation of oxidative phosphorylation
Bos taurus, Gene Ontology annotations

Any process that decreases the frequency, rate or extent of the chemical reactions and pathways resulting in the phosphorylation of ADP to ATP that accompanies the oxidation of a metabolite through the operation of the respiratory chain. Oxidation of compounds establishes a proton gradient across the membrane, providing the energy for ATP synthesis.

Identifier: GO:0090324
Parent terms: is a regulation of oxidative phosphorylation; is a negative regulation of cellular respiration
Regulates: negatively regulates oxidative phosphorylation
Child terms with annotated genes: negative regulation of mitochondrial ATP synthesis coupled electron transport (1)
Aspect: biological process
Evidence codes: IEA electronic annotation; ISS sequence or structural similarity

Genes annotated directly (5):
- MLXIPL (MLX interacting protein like): involved in, IEA
- ETFRF1 (electron transfer flavoprotein regulatory factor 1): involved in, IEA; ISS
- ACTN3 (actinin alpha 3): involved in, IEA
- PPIF (peptidylprolyl isomerase F): involved in, ISS
- RHOA (ras homolog family member A): involved in, IEA

Further genes annotated to more specific terms (1):
- COXFA4L2 (cytochrome c oxidase hypoxia associated subunit FA4L2)
